Organism: Gallus gallus
Source: Gene Ontology annotations
Aspect: cellular component
Evidence codes: IEA electronic annotation

Genes annotated directly (2):
- RAMAC (RNA guanine-7 methyltransferase activating subunit): part of, IEA
- RNMT (RNA guanine-7 methyltransferase): part of, IEA

GO term: mRNA capping enzyme complex
A protein complex that consists of an RNA 5' triphosphatase and a guanyl transferase (Cet1p and Ceg1p in S. cerevisiae; Pct1 and Ceg1 in S. pombe) and is involved in mRNA capping.
Identifier: GO:0031533
Parent terms: is a nuclear protein-containing complex
